GO term: sodium ion transport
Species: Homo sapiens
Database: Gene Ontology annotations
Description: The directed movement of sodium ions (Na+) into, out of or within a cell, or between cells, by means of some agent such as a transporter or pore.
Identifier: GO:0006814
Synonyms: sodium transport
Parent terms: is a metal ion transport
Child terms with annotated genes: renal sodium ion transport (13); sodium ion transmembrane transport (161)
Aspect: biological process
Evidence codes: IBA biological aspect of ancestor; IDA direct assay; IEA electronic annotation; ISS sequence or structural similarity; NAS non-traceable author statement; TAS traceable author statement

Genes annotated directly (26):
- SLC13A1 (solute carrier family 13 member 1): involved in, IBA; IEA
- SLC17A4 (solute carrier family 17 member 4): involved in, TAS PMID:10319585
- SLC17A2 (solute carrier family 17 member 2): involved in, TAS PMID:9149941
- SCN3B (sodium voltage-gated channel beta subunit 3): involved in, NAS PMID:10688874; IEA
- SCN4A (sodium voltage-gated channel alpha subunit 4): involved in, TAS PMID:10218481; IEA
- ASIC1 (acid sensing ion channel subunit 1): involved in, NAS PMID:9037075; IEA
- SCN8A (sodium voltage-gated channel alpha subunit 8): involved in, NAS PMID:9828131; IEA
- SCN1A (sodium voltage-gated channel alpha subunit 1): involved in, NAS PMID:10742094; IEA
- SCN3A (sodium voltage-gated channel alpha subunit 3): involved in, NAS PMID:9589372; IEA
- SLC9B2 (solute carrier family 9 member B2): involved in, IDA PMID:18508966; IDA PMID:36177733
- SCN2A (sodium voltage-gated channel alpha subunit 2): acts upstream of or within, ISS | involved in, IEA
- SLC12A3 (solute carrier family 12 member 3): involved in, ISS; IEA
- SLC38A7 (solute carrier family 38 member 7): involved in, ISS; IEA
- SLC4A11 (solute carrier family 4 member 11): involved in, IDA PMID:15525507
- TMEM43 (transmembrane protein 43): involved in, IDA
- ATP1A2 (ATPase Na+/K+ transporting subunit alpha 2): involved in, NAS PMID:10642400; IEA
- CATSPER3 (cation channel sperm associated 3): acts upstream of or within, ISS | involved in, IBA
- SLC23A1 (solute carrier family 23 member 1): involved in, IDA PMID:18094143
- SCN4B (sodium voltage-gated channel beta subunit 4): involved in, IDA PMID:12930796
- ATP1A4 (ATPase Na+/K+ transporting subunit alpha 4): involved in, TAS PMID:7809153
- NDUFA9 (NADH:ubiquinone oxidoreductase subunit A9): involved in, NAS PMID:8486360
- SLC4A4 (solute carrier family 4 member 4): involved in, IDA PMID:16769890
- FGF13 (fibroblast growth factor 13): involved in, IEA; ISS (occurs in regular ventricular cardiac myocyte) PMID:21817159
- SCN5A (sodium voltage-gated channel alpha subunit 5): involved in, IDA PMID:19074138; IDA PMID:22514276; IEA
- CATSPER4 (cation channel sperm associated 4): acts upstream of or within, ISS | involved in, IBA
- SLC34A3 (solute carrier family 34 member 3): involved in, IDA PMID:11880379

Genes annotated directly: involved in, IEA (34):
- COMMD3 (COMM domain containing 3)
- SLC9A5 (solute carrier family 9 member A5)
- ATP1B2 (ATPase Na+/K+ transporting subunit beta 2)
- SLC9A9 (solute carrier family 9 member A9)
- ASIC4 (acid sensing ion channel subunit family member 4)
- SLC9A6 (solute carrier family 9 member A6)
- SCN10A (sodium voltage-gated channel alpha subunit 10)
- ATP1B1 (ATPase Na+/K+ transporting subunit beta 1)
- SCNN1G (sodium channel epithelial 1 subunit gamma)
- SLC9A8 (solute carrier family 9 member A8)
- ATP1B3 (ATPase Na+/K+ transporting subunit beta 3)
- SCN7A (sodium voltage-gated channel alpha subunit 7)
- SCNN1B (sodium channel epithelial 1 subunit beta)
- SCN1B (sodium voltage-gated channel beta subunit 1)
- KCNQ1 (potassium voltage-gated channel subfamily Q member 1)
- ASIC3 (acid sensing ion channel subunit 3)
- SLC9A3 (solute carrier family 9 member A3)
- ATP1B4 (ATPase Na+/K+ transporting family member beta 4)
- ATP4B (ATPase H+/K+ transporting subunit beta)
- ASIC5 (acid sensing ion channel subunit family member 5)
- KCNE3 (potassium voltage-gated channel subfamily E regulatory subunit 3)
- PKD2 (polycystin 2, transient receptor potential cation channel)
- ASIC2 (acid sensing ion channel subunit 2)
- SLC9A7 (solute carrier family 9 member A7)
- SCNN1D (sodium channel epithelial 1 subunit delta)
- SLC9A2 (solute carrier family 9 member A2)
- SLC20A1 (solute carrier family 20 member 1)
- SCN11A (sodium voltage-gated channel alpha subunit 11)
- SLC9A4 (solute carrier family 9 member A4)
- SCNN1A (sodium channel epithelial 1 subunit alpha)
- SLC9A1 (solute carrier family 9 member A1)
- SLC12A2 (solute carrier family 12 member 2)
- SLC8A3 (solute carrier family 8 member A3)
- SCN9A (sodium voltage-gated channel alpha subunit 9)

Genes annotated directly: involved in, ISS (5):
CNGA1, CNGA2, CNGA4, CNGB1, SLC17A3

Genes annotated directly: involved in, IBA (4):
SLC5A12, SLC5A5, SLC5A6, SLC5A8

Further genes annotated to more specific terms (114):
- A0ABB0MV19
- ANO6 (anoctamin 6)
- ATP12A (ATPase H+/K+ transporting non-gastric alpha2 subunit)
- ATP1A1 (ATPase Na+/K+ transporting subunit alpha 1)
- ATP1A3 (ATPase Na+/K+ transporting subunit alpha 3)
- ATP4A (ATPase H+/K+ transporting subunit alpha)
- CHP1 (calcineurin like EF-hand protein 1)
- CLCNKB (chloride voltage-gated channel Kb)
- CNNM4 (cyclin and CBS domain divalent metal cation transport mediator 4)
- EDN1 (endothelin 1)
- EDNRA (endothelin receptor type A)
- EDNRB (endothelin receptor type B)
- FXYD1 (FXYD domain containing ion transport regulator 1)
- FXYD2 (FXYD domain containing ion transport regulator 2)
- FXYD3 (FXYD domain containing ion transport regulator 3)
- FXYD4 (FXYD domain containing ion transport regulator 4)
- FXYD5 (FXYD domain containing ion transport regulator 5)
- FXYD6 (FXYD domain containing ion transport regulator 6)
- FXYD7 (FXYD domain containing ion transport regulator 7)
- GRIN1 (glutamate ionotropic receptor NMDA type subunit 1)
- GRIN2A (glutamate ionotropic receptor NMDA type subunit 2A)
- HCN1 (hyperpolarization activated cyclic nucleotide gated potassium channel 1)
- HCN2 (hyperpolarization activated cyclic nucleotide gated potassium and sodium channel 2)
- HCN3 (hyperpolarization activated cyclic nucleotide gated potassium channel 3)
- HCN4 (hyperpolarization activated cyclic nucleotide gated potassium channel 4)
- KCNK1 (potassium two pore domain channel subfamily K member 1)
- KCNK3 (potassium two pore domain channel subfamily K member 3)
- KCNK9 (potassium two pore domain channel subfamily K member 9)
- KLHL3 (kelch like family member 3)
- MAGED2 (MAGE family member D2)
- MCOLN1 (mucolipin TRP cation channel 1)
- MCOLN3 (mucolipin TRP cation channel 3)
- NALCN (sodium leak channel, non-selective)
- NALF1 (NALCN channel auxiliary factor 1)
- OSR1 (odd-skipped related transcription factor 1)
- OXSR1 (oxidative stress responsive kinase 1)
- P2RX7 (purinergic receptor P2X 7)
- PKD2L1 (polycystin 2 like 1, transient receptor potential cation channel)
- SCN2B (sodium voltage-gated channel beta subunit 2)
- SGK1 (serum/glucocorticoid regulated kinase 1)
- SHROOM2 (shroom family member 2)
- SLC12A1 (solute carrier family 12 member 1)
- SLC13A2 (solute carrier family 13 member 2)
- SLC13A3 (solute carrier family 13 member 3)
- SLC13A4 (solute carrier family 13 member 4)
- SLC13A5 (solute carrier family 13 member 5)
- SLC17A1 (solute carrier family 17 member 1)
- SLC17A6 (solute carrier family 17 member 6)
- SLC17A7 (solute carrier family 17 member 7)
- SLC17A8 (solute carrier family 17 member 8)
- SLC20A2 (solute carrier family 20 member 2)
- SLC24A1 (solute carrier family 24 member 1)
- SLC24A2 (solute carrier family 24 member 2)
- SLC24A3 (solute carrier family 24 member 3)
- SLC24A4 (solute carrier family 24 member 4)
- SLC24A5 (solute carrier family 24 member 5)
- SLC28A3 (solute carrier family 28 member 3)
- SLC34A1 (solute carrier family 34 member 1)
- SLC34A2 (solute carrier family 34 member 2)
- SLC38A1 (solute carrier family 38 member 1)
- SLC38A2 (solute carrier family 38 member 2)
- SLC38A4 (solute carrier family 38 member 4)
- SLC38A5 (solute carrier family 38 member 5)
- SLC41A1 (solute carrier family 41 member 1)
- SLC41A3 (solute carrier family 41 member 3)
- SLC4A10 (solute carrier family 4 member 10)
- SLC4A5 (solute carrier family 4 member 5)
- SLC4A7 (solute carrier family 4 member 7)
- SLC4A8 (solute carrier family 4 member 8)
- SLC4A9 (solute carrier family 4 member 9)
- SLC5A1 (solute carrier family 5 member 1)
- SLC5A10 (solute carrier family 5 member 10)
- SLC5A11 (solute carrier family 5 member 11)
- SLC5A2 (solute carrier family 5 member 2)
- SLC5A3 (solute carrier family 5 member 3)
- SLC5A9 (solute carrier family 5 member 9)
- SLC60A2 (solute carrier family 60 member 2)
- SLC6A1 (solute carrier family 6 member 1)
- SLC6A11 (solute carrier family 6 member 11)
- SLC6A12 (solute carrier family 6 member 12)
- SLC6A13 (solute carrier family 6 member 13)
- SLC6A14 (solute carrier family 6 member 14)
- SLC6A15 (solute carrier family 6 member 15)
- SLC6A16 (solute carrier family 6 member 16)
- SLC6A17 (solute carrier family 6 member 17)
- SLC6A18 (solute carrier family 6 member 18)
- SLC6A19 (solute carrier family 6 member 19)
- SLC6A2 (solute carrier family 6 member 2)
- SLC6A20 (solute carrier family 6 member 20)
- SLC6A3 (solute carrier family 6 member 3)
- SLC6A4 (solute carrier family 6 member 4)
- SLC6A5 (solute carrier family 6 member 5)
- SLC6A6 (solute carrier family 6 member 6)
- SLC6A7 (solute carrier family 6 member 7)
- SLC6A8 (solute carrier family 6 member 8)
- SLC6A9 (solute carrier family 6 member 9)
- SLC8A1 (solute carrier family 8 member A1)
- SLC8A2 (solute carrier family 8 member A2)
- SLC8B1 (solute carrier family 8 member B1)
- SLC9B1 (solute carrier family 9 member B1)
- SLC9C1 (solute carrier family 9 member C1)
- SLC9C2 (solute carrier family 9 member C2 (putative))
- STK39 (serine/threonine kinase 39)
- TMEM65 (transmembrane protein 65)
- TPCN1 (two pore segment channel 1)
- TPCN2 (two pore segment channel 2)
- TRPM4 (transient receptor potential cation channel subfamily M member 4)
- TRPM5 (transient receptor potential cation channel subfamily M member 5)
- TRPV3 (transient receptor potential cation channel subfamily V member 3)
- UNC79 (unc-79 subunit of NALCN channel complex)
- UNC80 (unc-80 subunit of NALCN channel complex)
- WNK1 (WNK lysine deficient protein kinase 1)
- WNK3 (WNK lysine deficient protein kinase 3)
- WNK4 (WNK lysine deficient protein kinase 4)
